Organism: Homo sapiens
Source: Harmonizome dataset Pathway Commons Protein-Protein Interactions
Set type: interacting protein
Association: protein-protein associations from low-throughput or high-throughput protein-protein interaction data
Measurement: association by data aggregation

Genes (2306):
AAK1, AAMP, AARS1, ABCE1, ABCF1, ABCF3, ABHD12, ACACA, ACACB, ACADM, ACAT1, ACIN1, ACLY, ACO2, ACOT13, ACOT8, ACOX1, ACP1, ACSL3, ACSL4, ACSM3, ACSS2, ACTA2, ACTB, ACTBL2,
ACTC1, ACTG1, ACTG2, ACTL6A, ACTN1, ACTN4, ACTR1A, ACTR2, ACTR3, ADAMTSL4, ADNP, AFDN, AFG2A, AFG2B, AFG3L2, AGFG1, AGGF1, AGL, AGO1, AGO2, AGR2, AHCY, AHNAK, AHSA1, AICDA,
AIFM1, AIMP1, AIMP2, AJUBA, AK2, AKAP8, AKR1C1, AKR7A2, AKT1, AKT2, AKT3, ALB, ALDH18A1, ALDH1B1, ALDH2, ALDH3A2, ALDH9A1, ALDOA, ALDOC, ALG1, ALYREF, AMBRA1, AMOTL1, AMPD1, ANAPC1,
ANAPC10, ANAPC2, ANAPC5, ANAPC7, ANK2, ANKFY1, ANKHD1, ANKLE2, ANKRD17, ANLN, ANP32B, ANPEP, ANXA1, ANXA11, ANXA2, ANXA4, ANXA7, AP1B1, AP2A1, AP2A2, AP2B1, AP2M1, AP2S1, AP3B1, AP3B2,
AP3D1, AP3S1, APBB1IP, APC, APEX1, API5, APOBEC3B, APOBEC3C, APOE, APRT, AQR, ARAP1, ARB2A, ARCN1, ARF1, ARF4, ARF5, ARF6, ARFGEF2, ARFIP1, ARG1, ARGLU1, ARHGAP1, ARHGAP17, ARHGAP21,
ARHGDIB, ARHGEF1, ARHGEF11, ARHGEF12, ARHGEF2, ARHGEF6, ARID1A, ARIH2, ARL2, ARL8A, ARPC3, ARPC4, ARPC5L, ARR3, ARRB1, ARRB2, ASAH1, ASNS, ASPH, ATAD3A, ATG16L1, ATG3, ATG4B, ATG7, ATM,
ATP1A1, ATP1A2, ATP1B3, ATP2A2, ATP2A3, ATP5F1A, ATP5F1B, ATP5F1C, ATP5F1D, ATP5ME, ATP5MF, ATP5MG, ATP5MK, ATP5PB, ATP5PD, ATP5PF, ATP5PO, ATP6V1A, ATP6V1B2, ATP6V1C1, ATP6V1E1, ATP6V1G2, ATP6V1H, ATR, ATRX,
ATXN10, ATXN2L, AUP1, AURKA, AURKB, AXIN1, AZGP1, B3GNT9, BABAM1, BABAM2, BAG2, BAG4, BAG6, BANF1, BAX, BAZ1A, BCAP31, BCAR3, BCAS2, BCKDHA, BCL2L2-PABPN1, BCL7C, BCLAF1, BCR, BHLHE40,
BID, BLM, BLVRB, BMP2K, BOLA2, BPNT1, BRAF, BRD2, BRD4, BRD7, BRD8, BRIX1, BROX, BSG, BSN, BTAF1, BTF3, BUB1, BUB1B, BUB3, BYSL, BZW1, BZW2, C11ORF48, C11orf58,
C18orf32, C1QBP, C3, C8orf33, CACYBP, CAD, CALD1, CALM1, CALML5, CALR, CALU, CAMK2D, CAND1, CANX, CAP1, CAPG, CAPN1, CAPNS1, CAPRIN1, CAPZA1, CAPZA2, CAPZB, CARD10, CARM1, CASP10,
CASP3, CAT, CAV1, CBL, CBR3, CBS, CBX3, CCAR1, CCDC117, CCDC124, CCDC22, CCDC43, CCDC47, CCDC6, CCDC85C, CCNB1, CCNB2, CCNG1, CCNT1, CCT2, CCT3, CCT4, CCT5, CCT6A, CCT6B,
CCT7, CCT8, CD2AP, CD46, CD9, CDC16, CDC20, CDC23, CDC27, CDC37, CDC42, CDC5L, CDC73, CDCA4, CDIPT, CDK1, CDK11A, CDK11B, CDK12, CDK13, CDK3, CDK4, CDK7, CDK9, CDKN2AIP,
CDSN, CELF2, CENPF, CEP350, CEP43, CEP97, CEPT1, CES2, CFL1, CFTR, CHCHD3, CHCHD6, CHD1L, CHD3, CHD4, CHD7, CHD8, CHEK1, CHEK2, CHERP, CHMP2A, CHMP4B, CHORDC1, CHP1, CHTOP,
CHUK, CIP2A, CIRBP, CIZ1, CKAP4, CKAP5, CKB, CLASP1, CLCN6, CLIC1, CLIC2, CLIC5, CLINT1, CLNS1A, CLP1, CLPB, CLPP, CLPX, CLTA, CLTB, CLTC, CLTCL1, CNBP, CNN2, CNN3,
CNOT1, CNOT10, CNOT12, CNOT3, CNOT6, COA6, COASY, COG1, COG4, COG6, COMMD5, COMT, COPA, COPB1, COPB2, COPE, COPG1, COPG2, COPRS, COPS2, COPS3, COPS4, COPS5, COPS6, COPS7A,
COPS7B, COPS8, COPZ1, CORO1B, CORO1C, COX17, COX4I1, COX5A, COX6C, COXFA4, CPAP, CPNE1, CPNE3, CPSF1, CPSF2, CPSF3, CPSF4, CPSF6, CPSF7, CPT2, CPVL, CREB3L2, CRKL, CSE1L, CSK,
CSN2, CSNK1A1, CSNK1A1L, CSNK2A1, CSNK2B, CSTA, CSTB, CSTF3, CTNNA1, CTNNA2, CTNNAL1, CTNNB1, CTNNBIP1, CTNND1, CTPS1, CTSA, CTSD, CTSH, CTTN, CTTNBP2, CTTNBP2NL, CUL1, CUL2, CUL3, CUL4A,
CUL5, CUL7, CUL9, CWC15, CXCR2, CYB5B, CYB5R3, CYCS, CYFIP1, CYFIP2, CYP2C8, CYP4Z2P, DAB2, DAD1, DAP3, DARS1, DAZAP1, DBN1, DCAF7, DCD, DCTN1, DCTN2, DDB1, DDOST, DDX1,
DDX17, DDX18, DDX19A, DDX19B, DDX21, DDX23, DDX24, DDX27, DDX39A, DDX39B, DDX3X, DDX41, DDX42, DDX46, DDX47, DDX5, DDX6, DECR1, DEFA1, DEPDC7, DGAT2L7P, DGKE, DGKH, DGKZ, DHCR7,
DHRS7, DHRS7B, DHX15, DHX16, DHX30, DHX36, DHX38, DHX57, DHX8, DHX9, DIAPH1, DIAPH3, DIDO1, DIMT1, DKC1, DLAT, DLD, DLST, DMAP1, DNAAF4, DNAAF5, DNAJA1, DNAJA2, DNAJA3, DNAJA4,
DNAJB1, DNAJB2, DNAJB6, DNAJB8, DNAJC10, DNAJC11, DNAJC13, DNAJC7, DNM1L, DNM2, DNMT1, DOCK1, DOCK2, DOCK5, DOCK7, DOCK8, DOK1, DOK7, DPF2, DPM1, DRG1, DSC2, DSG1, DSG4, DSP,
DSTN, DTYMK, DUT, DYNC1H1, DYNC1I2, DYNC1LI1, DYNC1LI2, DYNC2I1, DYNC2I2, DYNLL1, DYNLL2, DYNLRB1, EBNA1BP2, ECH1, ECPAS, ECT2, EDC4, EEF1A1, EEF1A1P5, EEF1A2, EEF1B2, EEF1D, EEF1E1, EEF1G, EEF2,
EEFSEC, EFHD2, EFTUD2, EGF, EGFR, EHD1, EHD4, EHMT1, EIF1B, EIF2AK2, EIF2AK4, EIF2B4, EIF2D, EIF2S1, EIF2S2, EIF2S3, EIF3A, EIF3B, EIF3C, EIF3D, EIF3E, EIF3F, EIF3G, EIF3H, EIF3I,
EIF3K, EIF3L, EIF4A1, EIF4A2, EIF4A3, EIF4B, EIF4E, EIF4G1, EIF4G2, EIF4H, EIF5, EIF5A, EIF5A2, EIF5B, EIF6, ELAVL1, ELF2, ELMO1, ELOB, ELOC, ELP1, EMD, EMG1, EML3, ENAH,
ENO1, ENO2, EPB41, EPB41L2, EPB41L3, EPDR1, EPHX1, EPN1, EPPK1, EPRS1, EPS15, EPS15L1, EPS8L2, ERAL1, ERBB2, ERCC1, ERCC6L, ERH, ERLIN1, ERLIN2, ERRFI1, ESD, ESPL1, ESYT1, ESYT2,
ETF1, ETV6, EWSR1, EXOC1, EXOC2, EXOC3, EXOC4, EXOC5, EXOC7, EXOSC1, EXOSC10, EXOSC2, EXOSC3, EXOSC4, EXOSC6, EXOSC9, EZR, F7, FAF1, FAM162A, FAM186B, FAM91A1, FANCD2, FANCI, FARSB,
FASN, FAU, FBL, FBXL16, FBXO30, FBXO38, FBXW4, FCSK, FDFT1, FECH, FEN1, FERMT1, FERMT3, FGFR1OP2, FHOD1, FIG4, FIP1L1, FKBP4, FKBP5, FKBP8, FLCN, FLG, FLG2, FLII, FLNA,
FLNB, FLNC, FLOT1, FLOT2, FN1, FNIP1, FNTA, FNTB, FOXK1, FOXK2, FOXM1, FOXO3, FRAT1, FRAT2, FSCN1, FTO, FTSJ1, FTSJ3, FUBP1, FUBP3, FUS, FYCO1, FYTTD1, G3BP1, G3BP2,
G6PD, GABARAP, GABARAPL1, GABARAPL2, GALE, GALK1, GANAB, GAPDH, GAR1, GARS1, GART, GATAD2A, GATAD2B, GCN1, GDI1, GDI2, GEMIN4, GEMIN6, GFAP, GGH, GID8, GIGYF1, GLA, GLCCI1, GLMN,
GLO1, GLRX3, GLUD1, GLYATL3, GM2A, GMPPA, GMPS, GNA12, GNA14, GNAI3, GNAS, GNB1, GNB1L, GNB2, GNB3, GNB4, GNE, GNL3, GOLGA2, GOLGA7, GOLGB1, GOPC, GP1BB, GPA33, GPC4,
GPC6, GPHN, GPI, GPN1, GPS2, GRB2, GRIN1, GRIN2D, GRPEL1, GRSF1, GRWD1, GSDME, GSK3B, GSN, GSPT1, GSTK1, GSTO1, GSTP1, GTF2B, GTF2I, GTF3C1, GTF3C2, GTF3C3, GTF3C4, GTF3C5,
GTPBP1, GTPBP4, GUCY2F, GULP1, GYG1, GYS1, H1-0, H1-1, H1-10, H1-2, H1-4, H1-5, H2AC1, H2AC21, H2AC4, H2AX, H2AZ2, H2BC11, H2BC12L, H2BC13, H2BC17, H2BC21, H3-4, H4C6, HACD3,
HADHA, HADHB, HAT1, HAUS7, HBA2, HBE1, HBG1, HBG2, HBS1L, HBZ, HCFC1, HCFC2, HDAC1, HDAC2, HDAC4, HDAC5, HDLBP, HEATR1, HELLS, HERC2, HIC2, HIP1, HIP1R, HIRA, HK2,
HLA-B, HLTF, HM13, HMGA1, HMGB1, HMGB2, HMMR, HNRNPA0, HNRNPA1, HNRNPA2B1, HNRNPA3, HNRNPAB, HNRNPC, HNRNPCL1, HNRNPD, HNRNPDL, HNRNPF, HNRNPH1, HNRNPH2, HNRNPH3, HNRNPK, HNRNPL, HNRNPM, HNRNPR, HNRNPU,
HNRNPUL1, HP1BP3, HPRT1, HSD17B10, HSD17B12, HSD17B4, HSDL2, HSF2, HSP90AA1, HSP90AA2P, HSP90AB1, HSP90AB2P, HSP90B1, HSPA12A, HSPA1B, HSPA1L, HSPA2, HSPA4, HSPA4L, HSPA5, HSPA6, HSPA7, HSPA8, HSPA9, HSPB1,
HSPBP1, HSPD1, HSPE1, HSPG2, HSPH1, HTATSF1, HUNK, HUWE1, HYOU1, IARS1, IDI1, IER5, IFFO2, IFIH1, IFRD1, IGBP1, IGF2BP1, IGF2BP2, IGF2BP3, IGF2R, IGHG1, IGHG2, IGHM, IGKV1-5, IK,
IKBKE, IKBKG, ILF2, ILF3, ILK, IMMT, IMPDH2, INPPL1, INTS1, INTS12, INTS13, INTS3, INTS5, INTS6, INTS8, IPO4, IPO5, IPO7, IPO9, IQGAP1, IQGAP2, IQGAP3, IQSEC1, IRAK1, IRGQ,
IRS4, IST1, ITGA4, ITGA5, ITGAV, ITGB1, ITPK1, ITSN2, JUN, JUP, KANK1, KANK2, KANSL1, KARS1, KBTBD6, KCNAB1, KCNH2, KCTD20, KDELR2, KDM1A, KEAP1, KHDRBS1, KHSRP, KIDINS220, KIF11,
KIF21A, KIF27, KIF2C, KIF4A, KIF5B, KIFBP, KLC1, KLC4, KLHL12, KLHL15, KMT2D, KNDC1, KNL1, KNSTRN, KNTC1, KPNA1, KPNA2, KPNB1, KRT1, KRT10, KRT13, KRT14, KRT16, KRT17, KRT18,
KRT19, KRT2, KRT24, KRT3, KRT31, KRT32, KRT33B, KRT35, KRT4, KRT5, KRT6A, KRT6B, KRT6C, KRT71, KRT75, KRT76, KRT77, KRT78, KRT8, KRT80, KRT81, KRT82, KRT85, KRT9, KRTCAP2,
KSR1, KTI12, KYAT3, LAMP1, LANCL1, LAP3, LARP1, LARS1, LAS1L, LASP1, LATS2, LBR, LCP1, LDHA, LDHB, LDLRAP1, LENG9, LEO1, LETM1, LETM2, LGALS1, LGALS3, LGALS3BP, LGALS4, LGALS7B,
LGMN, LIMA1, LIMS1, LIN7A, LLGL1, LMAN1, LMAN2, LMNA, LMNB1, LMO7, LNX2, LONP1, LPP, LRBA, LRFN4, LRP11, LRPPRC, LRRC1, LRRC15, LRRC40, LRRC47, LRRC59, LRRK2, LRWD1, LSM12,
LSM2, LSM3, LTF, LTN1, LUC7L2, LYAR, LYPLA1, LYPLA2, LYPLAL1, M6PR, MACF1, MACROD1, MACROH2A1, MAD1L1, MAD2L1, MAGED2, MAGEE2, MAIP1, MAP1A, MAP1B, MAP1LC3B, MAP1S, MAP2K1, MAP2K2, MAP2K3,
MAP2K4, MAP2K7, MAP3K1, MAP3K14, MAP3K3, MAP3K7, MAP4, MAP7, MAPK1, MAPK3, MAPK6, MAPK7, MAPK8, MAPRE1, MARCHF1, MARK2, MARK4, MARS1, MASTL, MATR3, MAX, MBD3, MBNL1, MCC, MCCC1,
MCCC2, MCM2, MCM3, MCM4, MCM5, MCM6, MCM7, MDH2, MDM2, MDN1, MED12, MED12L, MED16, MED4, MELK, MEMO1, METTL13, MGST1, MID1, MIF, MINPP1, MKI67, MKNK1, MLF2, MLH1,
MLKL, MLLT11, MLXIPL, MMP2, MMS19, MOB1A, MOB4, MORC3, MORF4L1, MORF4L2, MOV10, MPDZ, MPO, MPP1, MPP2, MRE11, MROH1, MRPL12, MRPL13, MRPL19, MRPL43, MRPS23, MRPS27, MRPS28, MRPS34,
MRPS6, MRTO4, MSH2, MSH6, MSI2, MSN, MTA2, MTA3, MTCL2, MTHFD1, MTPAP, MTPN, MTREX, MVB12A, MVP, MX1, MYBBP1A, MYH10, MYH11, MYH14, MYH9, MYL12B, MYL4, MYL6, MYL6B,
MYLK2, MYO15B, MYO18A, MYO1B, MYO1C, MYO1E, MYO1F, MYO6, MYO9A, MYOCD, NAA10, NAA15, NAA38, NACA, NACC1, NADSYN1, NAP1L1, NAP1L4, NAPA, NAPG, NARS1, NAT10, NBN, NBR1, NCAPD2,
NCAPG, NCAPH, NCBP1, NCK1, NCK2, NCKAP1, NCOA7, NCOR1, NCOR2, NDC80, NDUFA13, NDUFA2, NDUFA5, NDUFA8, NDUFA9, NDUFAF3, NDUFAF4, NDUFS1, NDUFS3, NDUFS7, NDUFV2, NECAP2, NEDD4, NEDD8, NEK9,
NELFB, NELFCD, NF1, NFATC2, NFIC, NFKB1, NFKB2, NHERF2, NHP2, NIBAN2, NIF3L1, NIP7, NIPBL, NIPSNAP1, NIPSNAP2, NKD1, NKRF, NKTR, NME1, NME2, NOC3L, NOLC1, NOM1, NOMO3, NONO,
NOP10, NOP2, NOP56, NOP58, NOS2, NOTCH1, NPM1, NQO1, NR2C2, NR2F2, NR2F6, NRF1, NRG1, NSF, NSMAF, NSUN2, NSUN5, NTPCR, NUCLEOLIN, NUDC, NUDCD3, NUDT1, NUDT16L1, NUDT21, NUF2,
NUFIP2, NUP107, NUP153, NUP155, NUP188, NUP205, NUP210, NUP214, NUP37, NUP88, NUP93, NXF1, OGT, OLA1, ORC2, ORC3, OSBP, OSBPL8, OXSR1, P4HB, PA2G4, PABPC1, PABPC3, PABPC4, PABPN1,
PACS1, PACSIN1, PAFAH1B2, PAFAH1B3, PAICS, PAIP2, PAK1, PAK4, PAK5, PALS1, PARD3, PARK7, PARP1, PARP4, PARVA, PARVB, PATJ, PAWR, PAXIP1, PBRM1, PC, PCBD1, PCBP1, PCBP2, PCCA,
PCCB, PCF11, PCM1, PCMT1, PCNA, PCNT, PCYOX1, PDAP1, PDCD10, PDCD5, PDCD6, PDCD6IP, PDE4D, PDHA1, PDHB, PDIA3, PDIA6, PDLIM5, PDLIM7, PDPK1, PDXK, PEBP1, PEF1, PELO, PELP1,
PES1, PEX1, PFDN2, PFDN5, PFDN6, PFKFB1, PFKFB2, PFKFB3, PFKL, PFKM, PFKP, PFN1, PFN2, PGAM2, PGAM5, PGK1, PGRMC1, PGRMC2, PHB1, PHB2, PHF5A, PHGDH, PHKA2, PI4KA, PICALM,
PIGR, PIK3C2A, PIK3R2, PIK3R4, PIN1, PIP, PIP4K2C, PKDREJ, PKM, PKN2, PKP1, PKP2, PKP3, PLA2G4A, PLAA, PLAAT3, PLCB3, PLCD3, PLCE1, PLEC, PLEK2, PLIN3, PLK1, PLOD1, PLOD3,
PLRG1, PLS1, PLS3, PMS1, PMVK, PNKD, PNMA1, PNMA2, PNN, PNP, POF1B, POFUT2, POGZ, POLD1, POLDIP2, POLE, POLR1A, POLR1B, POLR1C, POLR1F, POLR2A, POLR2C, POLR2E, POLR2H, POLR3D,
POLR3E, POTEKP, PPA1, PPFIA1, PPFIA2, PPFIA3, PPIA, PPIB, PPID, PPIH, PPIL1, PPL, PPM1A, PPM1B, PPM1D, PPME1, PPP1CA, PPP1CB, PPP1CC, PPP1R12A, PPP1R12B, PPP1R1B, PPP2CA, PPP2CB, PPP2R1B,
PPP2R2A, PPP2R2B, PPP2R2C, PPP2R2D, PPP2R3A, PPP2R3B, PPP2R3C, PPP2R5A, PPP2R5B, PPP2R5C, PPP2R5D, PPP2R5E, PPP3CB, PPP4C, PPP4R1, PPP4R2, PPP4R3A, PPP4R3B, PPP4R4, PPP5C, PPP6C, PPT1, PRCC, PRDX1, PRDX2,
PRDX3, PRDX4, PRDX6, PRH2, PRKAA1, PRKAG1, PRKAR2A, PRKCA, PRKCB, PRKCI, PRKCZ, PRKDC, PRMT1, PRMT5, PROSER2, PRP4K, PRPF19, PRPF3, PRPF38B, PRPF39, PRPF4, PRPF40A, PRPF6, PRPF8, PRPH,
PRPS2, PRR14, PRR14L, PRRC2C, PRSS1, PSD4, PSIP1, PSMA1, PSMA2, PSMA3, PSMA4, PSMA5, PSMA6, PSMA7, PSMA8, PSMB1, PSMB10, PSMB2, PSMB3, PSMB4, PSMB5, PSMB6, PSMB7, PSMB8, PSMB9,
PSMC1, PSMC2, PSMC3, PSMC4, PSMC5, PSMC6, PSMD1, PSMD10, PSMD11, PSMD12, PSMD13, PSMD14, PSMD2, PSMD3, PSMD4, PSMD5, PSMD6, PSMD7, PSMD8, PSMD9, PSME1, PSME2, PSME3, PSME4, PSMF1,
PSMG1, PSMG2, PSPC1, PSTPIP2, PTBP1, PTBP2, PTBP3, PTER, PTGES3, PTK2B, PTPA, PTPN11, PTPN13, PTPN14, PTPN23, PTRH2, PUF60, PUM1, PUM2, PURA, PWP1, PYCR1, PYCR2, PYGB, PYGL,
QARS, QKI, QPCT, R3HCC1, RAB10, RAB11A, RAB11B, RAB11FIP5, RAB14, RAB15, RAB18, RAB1A, RAB1B, RAB21, RAB33B, RAB35, RAB39A, RAB3GAP2, RAB5B, RAB5C, RAB6A, RAB7A, RAC1, RAC2, RACGAP1,
RACK1, RAD18, RAD21, RAD23A, RAD50, RAE1, RAF1, RALY, RAN, RANBP1, RANBP2, RANBP6, RANBP9, RANGAP1, RAP1A, RAP1B, RAP2B, RARS1, RASSF5, RAVER1, RB1, RBBP4, RBBP5, RBBP6, RBBP7,
RBL1, RBL2, RBM10, RBM12, RBM14, RBM15, RBM17, RBM25, RBM28, RBM3, RBM34, RBM39, RBM4, RBM45, RBM4B, RBM7, RBMX, RBMXL1, RBMXL2, RCBTB1, RCC1, RCC2, RCN1, RCN2, RCOR1,
RCOR3, RDX, RECQL4, RELA, RFC1, RFC2, RFC3, RFC4, RFC5, RFT1, RFX1, RFX5, RIF1, RIGI, RING1, RIOK1, RNF130, RNF17, RNF2, RNF32-DT, RNF41, RNH1, RNMT, RO60, ROCK2,
RORC, RPA1, RPA2, RPAP3, RPF2, RPL10, RPL10A, RPL10L, RPL11, RPL12, RPL13, RPL13A, RPL14, RPL15, RPL17, RPL18, RPL18A, RPL19, RPL21, RPL22, RPL23, RPL23A, RPL24, RPL26, RPL26L1,
RPL27, RPL27A, RPL28, RPL29, RPL3, RPL30, RPL31, RPL34, RPL35, RPL35A, RPL36, RPL37A, RPL38, RPL4, RPL5, RPL6, RPL7, RPL7A, RPL7L1, RPL8, RPLP0, RPLP1, RPLP2, RPN1, RPN2,
RPS10, RPS11, RPS13, RPS14, RPS15, RPS15A, RPS16, RPS17, RPS18, RPS19, RPS2, RPS20, RPS21, RPS23, RPS24, RPS25, RPS26, RPS27, RPS27L, RPS28, RPS3, RPS3A, RPS4X, RPS5, RPS6,
RPS6KA4, RPS6KB1, RPS6KB2, RPS7, RPS8, RPS9, RPSA, RPTN, RRP1, RRS1, RSL1D1, RSU1, RTCB, RTRAF, RUVBL1, RUVBL2, RXRB, RYR2, S100A11, S100A14, S100A16, S100A7, S100A8, S100A9, SACK1D,
SACK1H, SACM1L, SAFB, SAFB2, SAG, SAMHD1, SAPCD2, SAR1A, SAR1B, SARS1, SART1, SART3, SCAF8, SCAMP3, SCAP, SCO2, SCP2, SCRIB, SCYL2, SDC3, SDCBP, SDF4, SDHA, SDHB, SEC22B,
SEC23A, SEC23B, SEC24A, SEC24B, SEC24C, SEC31A, SEC31B, SEC61A1, SEC61B, SEH1L, SELENBP1, SENP3, SEPTIN11, SEPTIN2, SEPTIN7, SEPTIN9, SERBP1, SERPINB1, SERPINB13, SERPINB2, SERPINB3, SERPINB4, SERPINB6, SERPINH1, SERTAD1,
SERTAD4, SET, SETD3, SETX, SF1, SF3A1, SF3A2, SF3A3, SF3B1, SF3B2, SF3B3, SF3B4, SFI1, SFN, SFPQ, SFXN1, SGO1, SGO2, SGPL1, SGTA, SH3GL2, SHC1, SHMT1, SHOC2, SHROOM3,
SIK2, SIKE1, SIN3A, SIPA1, SIRT7, SKA1, SKA2, SKA3, SKP1, SKP2, SLC16A1, SLC1A5, SLC25A1, SLC25A10, SLC25A11, SLC25A12, SLC25A13, SLC25A18, SLC25A3, SLC25A4, SLC25A5, SLC25A6, SLC2A1, SLC37A4, SLC39A7,
SLC3A2, SLC6A2, SLIRP, SLK, SLMAP, SMAD2, SMAD3, SMAP2, SMARCA2, SMARCA4, SMARCA5, SMARCAD1, SMARCB1, SMARCC1, SMARCC2, SMARCD1, SMARCE1, SMC1A, SMC2, SMC3, SMC4, SMCHD1, SMG1, SMN2, SMURF1,
SNAP23, SNAP29, SNAPC4, SND1, SNHG32, SNRNP200, SNRNP27, SNRNP40, SNRNP70, SNRPA, SNRPA1, SNRPB, SNRPB2, SNRPC, SNRPD1, SNRPD2, SNRPD3, SNRPE, SNRPF, SNRPG, SNU13, SNUPN, SNW1, SNX1, SNX12,
SNX2, SNX27, SNX3, SNX4, SPAG5, SPEN, SPIN1, SPIN3, SPINDOC, SPRR1A, SPRR1B, SPRY2, SPTAN1, SPTBN1, SPTBN4, SPTLC1, SQOR, SQSTM1, SRC, SREK1, SRGAP2, SRI, SRM, SRP14, SRP19,
SRP54, SRP68, SRP72, SRP9, SRPK2, SRPRB, SRRM1, SRRM2, SRRT, SRSF1, SRSF10, SRSF11, SRSF2, SRSF3, SRSF4, SRSF5, SRSF6, SRSF7, SRSF9, SSB, SSBP1, SSR1, SSR3, SSR4, SSRP1,
SSUH2, ST13, ST13P4, STAB1, STAG1, STAG2, STARD10, STAT1, STAT2, STAT3, STAT5B, STBD1, STIP1, STK24, STK25, STK3, STK38, STK4, STMN1, STOM, STOML2, STON2, STRAP, STRBP, STRIP1,
STRIP2, STRN, STRN3, STRN4, STUB1, STX3, STX4, STXBP3, STXBP4, SUB1, SUGP2, SUGT1, SUMO1, SUMO2, SUPT16H, SUPT5H, SUPV3L1, SV2A, SYK, SYMPK, SYNCRIP, SYNGR1, SYNJ2BP, TAB1, TAB2,
TAF1, TAF12, TAF15, TAF5L, TAF9, TAGLN2, TALDO1, TANC2, TAOK1, TARDBP, TARS1, TARS2, TBC1D15, TBC1D2B, TBL1XR1, TCEAL4, TCERG1, TCOF1, TCP1, TDRD9, TECR, TEFM, TENM3, TES, TEX10,
TF, TFAM, TFG, TFIP11, TFRC, TGM1, TGM2, TGM3, THAP1, THEM6, THOC1, THOC2, THOC6, THRAP3, TIA1, TIAL1, TIMM10, TIMM21, TIMM23, TIMM50, TIPRL, TK1, TKFC, TKT, TLK1,
TLK2, TLN1, TLN2, TM9SF2, TMC1, TMED10, TMED2, TMEM109, TMEM160, TMEM205, TMEM33, TMEM43, TMOD3, TMPO, TMX1, TNFAIP2, TNIK, TNPO1, TNPO2, TNPO3, TNRC6B, TNS2, TOMM22, TOMM34, TOMM70,
TOP1, TOP2A, TOX4, TP53, TP53BP1, TP53I3, TPI1, TPM3, TPR, TPT1, TPX2, TRA2A, TRADD, TRAF3IP3, TRAF6, TRAP1, TRAPPC3, TRIM21, TRIM28, TRIM45, TRIP12, TRIP13, TRMT1L, TRPS1, TRPV4,
TRRAP, TRUB1, TSG101, TSLIG3A, TSR1, TSR2, TTBK2, TTC1, TTC39B, TTC4, TTC9C, TTK, TTLL12, TTN, TUBA1A, TUBA1B, TUBA1C, TUBA3C, TUBA3E, TUBA4A, TUBA8, TUBB, TUBB1, TUBB2A, TUBB2B,
TUBB3, TUBB4A, TUBB4B, TUBB6, TUBG1, TUBGCP2, TUBGCP3, TUBGCP4, TUFM, TUT4, TWF1, TXN, TYMS, U2AF1, U2AF2, U2SURP, UBA1, UBA5, UBA52, UBAP2L, UBASH3B, UBB, UBC, UBE2C, UBE2L3,
UBE2M, UBE2N, UBE2NL, UBE2O, UBE2Q1, UBE2S, UBE3A, UBL4A, UBL5, UBN1, UBQLN1, UBQLN2, UBR4, UBR5, UBXN1, UCHL5, UCK2, UFL1, UGGT1, UMPS, UNC45A, UNC80, UPF1, UPF2, UQCRC1,
UQCRC2, URI1, USO1, USP10, USP15, USP19, USP24, USP39, USP48, USP7, USP9X, UTP18, UTRN, VAC14, VAMP3, VAMP8, VAPA, VAPB, VARS1, VASP, VAT1, VBP1, VCAM1, VCL, VCP,
VDAC1, VDAC2, VIM, VPS26A, VPS28, VPS33A, VPS33B, VPS35, VPS36, VPS51, VRK1, VSIG8, VSNL1, VTA1, VTN, WAPL, WBP2, WDFY3, WDR11, WDR18, WDR26, WDR33, WDR36, WDR45B, WDR48,
WDR5, WDR62, WDR77, WEE1, WIZ, WNK1, WRNIP1, XPNPEP3, XPO1, XPO4, XPO5, XPO6, XPO7, XPOT, XRCC5, XRCC6, XRN2, YAE1, YARS1, YBX1, YBX3, YEATS4, YES1, YLPM1, YTHDC2,
YTHDF2, YWHAB, YWHAE, YWHAG, YWHAH, YWHAQ, YWHAZ, YY1, ZBTB21, ZBTB7C, ZC3H4, ZC3HAV1, ZC3HAV1L, ZC3HC1, ZCCHC8, ZFAND6, ZFYVE9, ZMPSTE24, ZMYM2, ZMYM3, ZMYM4, ZNF207, ZNF326, ZNF510, ZNF609,
ZNF638, ZNG1F, ZRANB2, ZW10, ZWILCH, ZYX

Gene list: PPP2R1A
protein phosphatase 2, regulatory subunit A, alpha. This gene encodes a constant regulatory subunit of protein phosphatase 2. Protein phosphatase 2 is one of the four major Ser/Thr phosphatases, and it is implicated in the negative control of cell growth and division. It consists of a common heteromeric core enzyme, which is composed of a catalytic subunit and a constant regulatory subunit, that associates with a variety of regulatory subunits. The constant regulatory subunit A serves as a scaffolding molecule to coordinate the assembly of the catalytic subunit and a variable regulatory B subunit. This gene encodes an alpha isoform of the constant regulatory subunit A. Alternatively spliced transcript variants have been described. [provided by RefSeq, Apr 2010] (NCBI Entrez Gene Database, 5518)
Link: http://www.ncbi.nlm.nih.gov/gene/5518
